Organism: Homo sapiens
Source: Harmonizome dataset GeneRIF Biological Term Annotations
Set type: biological term
Association: gene-biological term associations from literature-supported statements describing functions of genes
Measurement: association by literature curation

Genes (73):
ABCC1 ABI1 ABL1 ADAMTS13 AKT1 ARRB2 BCAR1 CDH1 CEBPA CFTR CHEK1 CHUK CLEC2D CLSPN COX4I1 CRMP1 CX3CR1 DNAJB1 E2F1 EEF1A1 EIF4E ETS1 FGF1 FOXP3 GHRL
HAMP HBEGF HIF1A HJV HPGD HSPA4 IL15 IL2 JAK2 KAT2B KLRB1 LIF LRRK2 MAP3K5 MAP3K7 MCAM MDM2 MET MIR449A MITF MXD1 MYD88 NFATC1 NFATC2 NOX4
NPRL2 PKIG PRF1 PRKCE PTGS2 PTPN11 PYY RB1 SIRT1 SOCS1 SP1 STAT5A TAB2 TFE3 TLR4 TNFSF10 TP53 TRPC6 TXN USP33 VEGFA VIPR1 VWF

Gene list: reciprocally
